Relations of Homo sapiens ATF5 in curated interaction databases, through Pathway Commons

ATF5 interacts with ATXN1 (IntAct/BioGRID) [PMID 23275563]; BATF (BIND/IntAct) [PMID 12805554, 20102225]; BATF3 (BIND) [PMID 12805554]; CCDC6 (IntAct/BioGRID) [PMID 32296183]; CCND3 (BioGRID/HPRD) [PMID 15358120, 21988832]; CDC34 (IntAct/BioGRID/HPRD) [PMID 10373550, 18458088]; CEBPA (BIND/IntAct/BioGRID) [PMID 12805554, 20102225, 23661758]; CEBPB (BIND) [PMID 12805554]; CEBPD (BIND) [PMID 12805554]; CEBPE (IntAct/BioGRID) [PMID 23661758]; CEBPG (BIND/IntAct/BioGRID/HPRD) [PMID 1371974, 12805554, 20102225, 20211142, 23661758, 32296183]; DDX39A (BioGRID) [PMID 32393512]; DISC1 (BIND/IntAct/BioGRID/HPRD) [PMID 12812986]; E2F1 (BIND) [PMID 12808131]; EIF2B1 (IntAct/BioGRID) [PMID 32296183]; EP300 (BioGRID) [PMID 21791614, 21988832]; FBXO7 (BioGRID) [PMID 27503909]; GABBR1 (BioGRID/HPRD) [PMID 11087824]; GABBR2 (HPRD) [PMID 11087824]; GIT2 (BioGRID) [PMID 21988832]; GPS2 (IntAct/BioGRID) [PMID 32296183]; KEAP1 (IntAct/BioGRID) [PMID 35044719]; NFE2L1 (IntAct) [PMID 35044719]; SYCE1L (BioGRID) [PMID 32296183]; TAF1 (BIND) [PMID 12808131].
ATF5 interacts with TRIB3 (IntAct/BioGRID) [PMID 12743605, 18276110]; TTR (IntAct/BioGRID) [PMID 32296183].
ATF5 is in a complex with BATF (IntAct) [PMID 14681455, 20102225, 23661758, 28186491]; CEBPA (IntAct) [PMID 14681455, 23661758, 28186491]; CEBPE (IntAct) [PMID 14681455, 23661758, 28186491]; CEBPG (IntAct) [PMID 14681455, 23661758, 28186491].